Benazepril Action Pathway
Homo sapiens, SMPDB, Enrichment Map gene sets

Identifier: SMP0000145

Genes (3):
AGT, REN, ACE
